# Mammary Gland Hyperplasia MP:0000630

Organism: Mus musculus
Source: Enrichr library MGI Mammalian Phenotype Level 4 2024
Set type: genes associated with a phenotype
Resource: http://www.informatics.jax.org/

Genes (9):
- Akt1 (Akt serine/threonine kinase 1)
- Apc (APC, WNT signaling pathway regulator)
- Brca1 (breast cancer 1, early onset)
- Cav1 (caveolin 1, caveolae protein)
- Cdh3 (cadherin 3)
- Cdkn2c (cyclin dependent kinase inhibitor 2C)
- Hras (Hras proto-oncogene, GTPase)
- Rb1 (RB transcriptional corepressor 1)
- Sirt2 (sirtuin 2)
